Phenotype: decreased sorbose import
Species: Schizosaccharomyces pombe
Database: PomBase single-locus phenotype annotations
Description: A cellular process phenotype observed in the vegetative growth phase of the life cycle in which the import of sorbose into the cell occurs to a lower extent than normal.
Identifier: FYPO:0003647
Synonyms: decreased sorbose import across plasma membrane; decreased sorbose import during vegetative growth; decreased sorbose import into cell; decreased sorbose uptake; reduced sorbose import
Parent terms: is a abnormal transport during vegetative growth

Genes whose perturbation gives this phenotype (1):
- pma1 (P3-type proton ATPase Pma1): pma1- (unknown, Not assayed or wild type, Substance quantification) PMID:2878925
